# AUCCUUU

Organism: Rattus norvegicus
Source: miEAA, miRBase Seed family mature

microRNAs (1):
rno-miR-501-5p
